Gene list: controlled
Species: Homo sapiens
Database: Harmonizome dataset GeneRIF Biological Term Annotations
Description: The act of directing or determining; regulation or maintenance of a function or action; a relation of constraint of one entity (thing or person or group) by another.. A control role is borne by a material in a process in which results obtained from an experimental sample and a control sample are compared. (Experimental Factor Ontology, EFO_0001461)
Set type: biological term
Association: gene-biological term associations from literature-supported statements describing functions of genes
Measurement: association by literature curation

Genes (625):
PF4, SREBF2, BCL2L11, ALK, TPH1, MIR155, MME, CFTR, ELN, ITGB5, PTPA, KLC1, CBL, F3, FBXW5, ADORA2A, LAMA3, MAPK3, PLEKHO1, HRH2, CRP, CLU, RFX1, ARF6, SP1,
PTEN, MMP1, EDN1, H1-10, MAZ, KL, SERPINE1, CD34, SLC9A3, APOBEC3G, KDR, PRKCB, LRRC3B, MIR15A, ASF1B, MTOR, MMP26, CUL3, OTUD7B, PABPC1, CLDN5, C1GALT1C1, CPAP, DDX5, SLURP1,
VCL, CEBPB, SCT, TPM1, HMOX1, LONP2, TLK1, RBCK1, FN1, AKT1, P2RX1, SHH, SLC6A4, ADIPOR1, PSMC4, CEBPD, EFNB1, TRAF6, CCR7, SPDL1, EIF3E, SLC12A2, RPL11, PLIN1, GZMB,
CYP2D6, NDRG1, CLDN3, BCL11A, HSP90AA1, AVPR2, IRF1, MIR200C, GCLM, SREBF1, ADIPOR2, HDAC2, YY2, NBN, ULK1, TGFB1, BAG3, GNPTG, ERRFI1, TYSND1, F10, SP3, VCAM1, PPP1R11, REG3A,
CXCL12, IL37, LDLRAP1, RARRES2, GSK3A, CTBP1, HERC5, SOD1, BSG, MGC16025, HMGN2, STAT6, GSK3B, XIST, PTHLH, WDR77, RPS6KA1, MMP2, ESR1, ITGB6, TBX21, HDAC4, EPAS1, LIF, TRHR,
BMP3, AREG, HBA1, MDM2, PRKCZ, POU4F1, TP53, IL22, PINK1, DNMT3B, PTP4A1, PROZ, CSNK2B, COMMD1, PRKCD, RXRA, AIFM1, CCN2, IMPDH2, VPS4A, NT5E, EIF4G1, IYD, NOS1, MYOD1,
MIB2, FSHR, HSF1, GDNF, RELB, SLC9A2, CHEK1, EEF2, PIK3CA, HLA-DPB1, NTF3, ITGA9, FBLN5, C1GALT1, IFNA1, AR, SERPINF2, ANG, EEF2K, PKD1, CXCR4, TNF, NEK2, TERT, EZR,
RNASEL, CYP24A1, KIR2DL1, TLK2, ACE2, RUNX1, RNF168, SNCA, MMP13, ANGPT1, IL1R1, RELA, HNRNPK, PRKN, S1PR1, HEXIM2, PPP1CC, SERPINC1, PPP1R12A, DPYD, PRKCQ, SMAD3, SPRY2, CYP1A2, RAB11A,
INPPL1, BCL2, MAPK1, ST14, LPIN1, AKR1E2, ITGAV, ITGA1, DAPK1, HINFP, STAT3, F5, DNMT1, MIR124-1, SKP2, AHR, HJV, TWIST1, DNMT3A, DTNBP1, GHR, AIMP2, HRAS, POU1F1, HDAC3,
PRKDC, MAPK14, FCGRT, IKZF1, MIR10B, MET, HSPA5, HTR3A, MIR146A, RBX1, IRF7, WASF2, KCNQ1, MIR142, ADAP1, HTR4, CD3G, ANKRD28, MIR10A, MIR182, MT2A, DCTN1, EGFR, INHBA, MCL1,
NKX3-1, PRC1, SMURF1, NR3C2, CXCL8, PKD2, MAP2K4, GCHFR, NLRP3, VAV3, CDK5R1, G0S2, CHI3L1, RUVBL2, CTSV, IRF4, NUAK1, PIAS1, FGF2, TIPRL, RUVBL1, INHBB, PPARG, EP300, F2,
LCMT1, ATP6AP2, TPT1, ANTXR1, SNAI1, ADRA1D, SPP1, NME5, BTRC, ELAVL4, PRDM1, SIRT1, SATB1, INSIG1, RAF1, LDLR, NCS1, EGF, CUL5, POLH, CSNK2A1, CD44, ECE1, KLF4, MIR214,
KIF16B, PXN, PANX1, USP18, FFAR1, CIB1, VAV2, PDGFB, PTBP1, MIR137, CDKN1A, IL15RA, FASN, ESR2, HINT1, DISC1, CD244, PDGFA, CUX1, CYP2A6, POLB, MIR31, KRAS, ZBTB16, OPRM1,
DAG1, XPO1, CDH1, TP73, ATG13, NR5A2, CDC42, ITGB3, EIF4EBP1, MIR106B, WWTR1, NPC1, ACSS2, PNPLA2, VEGFC, ETV4, EFNB2, EGLN1, AP2M1, MAPT, IRF3, PRL, PLD2, B3GNT2, CPEB1,
INS, SGK1, NFE2L2, STX6, CDX2, FCER1A, ABCB1, PAPPA, TNKS, PPARGC1A, FOXO1, SRSF1, C3, GSTP1, MMP9, NPPB, PRNP, GDF15, FMR1, CFLAR, PHOX2B, MAOA, LAMC2, CBX3, CDKN1B,
TRAP1, HSF4, PTPN1, MDK, UBC, CSF1, EGR1, MAD2L1, RAC1, CTNNBIP1, SOD2, PLAGL1, HIF1AN, NCOR1, TRIM28, ITGA3, PCSK5, PIK3CB, PGR, TERC, VEGFA, USF2, PKLR, EFEMP2, GMIP,
GLI1, GCH1, OXT, MDC1, KHDRBS1, MIR138-1, SIRT6, IL27, PRKACA, MAFA, ANGPT2, APP, TIAM1, CIITA, MTHFR, RNF114, PLAU, NIPBL, NFIA, HLA-A, HDAC9, LPL, FBXO32, PTPRC, AKT2,
ALOX5, NCR1, BIRC5, GRIA2, CD9, DZIP1, REST, YAP1, ARHGEF26, TIA1, TRPV4, ZEB2, NOTCH1, CR1, RPL5, GATA3, INHA, KANK1, RELN, VIM, NCR3, RB1, LCK, FGG, NPM1,
PIP5K1C, NFKB1, DCK, PROM1, GUCY2F, NR4A2, FBN1, MUC1, DPYSL4, F2R, AKT3, SHBG, PALS1, ADAM17, IDH1, ZIC2, PAX8, IKBKG, SOCS4, CKS1B, HDAC7, ENTPD1, JUN, IRF5, IL5,
TRIB2, HMBS, CSAG2, FYN, FGF1, TLR5, TGFBR2, WEE1, STAT1, INSIG2, SLC5A5, FGFR2, FOXP3, POLL, IFNGR2, CORIN, TCF7L2, SDCBP, CLSPN, HIF1A, IL10, AGR2, RB1CC1, HDAC1, PIAS4,
VWF, ZNF230, BMP2, CCND1, ADRB2, SYK, MYC, SGMS1, DPP4, EZH2, BAX, NOS3, PCSK9, IGF1, AIRE, PCBP1, ELAVL1, NR1I2, RASSF1, ITGAL, MECP2, DNM1L, DHRS2, LPA, THBS1,
SDCBP2, AURKB, SHC1, IL33, EIF4E, ADAMTS13, BCL2L1, HNRNPA1, RHOA, PTP4A3, HTR3B, NFKBIL1, PPP1CA, ETS1, CX3CR1, RASL11A, SERPINA1, PGAM1, FBXO5, CYP1A1, ITGB1, VAV1, LCN2, AGT, PAK4,
PPP2CA, CFD, CFB, ITGA5, NOVA1, CRYAB, KEAP1, LEP, WAS, KCNN4, MYO5B, IL4, TP63, F13A1, PTGS1, ERBB2, RASGRP2, TGFA, CYP2C8, CTNNB1, HSF2, AP2B1, IL13, IL6, CEBPA,
APOE, EPO, ADCY3, MEF2D, MAPK9, CANX, HAMP, AMH, MRE11, PARD6B, PPP1R7, ELOB, ACTB, EIF2AK2, IPMK, ONECUT1, ERCC1, F9, NFE2L1, NPPA, PLK1, PDE4B, MIR21, MUC2, ADIPOQ,
CD274, CHRM1, IGFBP3, PPP2R5A, ASF1A, ACVR2A, PPME1, FOXM1, PDCD6IP, MIR16-1, TSHR, PTGS2, YWHAQ, TK1, LAMB3, MYD88, KAT5, AMHR2, HGF, PARD3, UBE3A, GSTM1, ABCC1, SLC8A3, CXCR3
